# tRNA demethylase activity

Organism: Rattus norvegicus
Source: Gene Ontology annotations
Aspect: molecular function
Evidence codes: IEA electronic annotation; ISO sequence orthology; ISS sequence or structural similarity

Catalysis of the removal of a methyl group from one or more positions within a tRNA molecule.

Genes annotated directly (3):
- Alkbh1 (alkB homolog 1, histone H2A dioxygenase): enables, IEA; ISO
- Alkbh7 (Alkbh7 RNA demethylase): enables, ISO
- Fto (FTO, alpha-ketoglutarate dependent dioxygenase): enables, ISS; ISO

Identifier: GO:1990984
Parent terms: is a oxidative RNA demethylase activity; is a catalytic activity, acting on a tRNA
